Gene list: METHYSERGIDE
Species: Homo sapiens
Database: Harmonizome dataset DGIdb Drug Targets 2026
Link: https://dgidb.org/results?searchType=drug&searchTerms=METHYSERGIDE
Set type: drug
Association: protein-drug associations by data aggregation and curation
Measurement: association by data aggregation

Genes (17):
HTR5A, HTR7, HTR1B, HTR2C, HTR1F, HTR1E, HTR6, HTR2A, HTR1A, HTR1D, RGS4, HTR2B, RECQL, DRD1, ALDH1A1, VDR, EHMT2
